post-chaperonin tubulin folding pathway
Drosophila melanogaster, Gene Ontology annotations

Completion of folding of alpha- and beta-tubulin; takes place subsequent to chaperonin-mediated partial folding; mediated by a complex of folding cofactors.

Identifier: GO:0007023
Parent terms: is a tubulin complex assembly
Aspect: biological process
Evidence codes: IBA biological aspect of ancestor; IEA electronic annotation

Genes annotated directly (3):
- mlt (mulet): involved in, IBA
- Tbcc (Tubulin-binding cofactor C): involved in, IEA; IBA
- Tbce (Tubulin-binding cofactor E): involved in, IBA

Genes annotated directly: involved in, IEA (4):
Tbcb, CG9072, Tbca, Tbcd
